Organism: Rattus norvegicus
Source: Gene Ontology annotations
Aspect: biological process
Evidence codes: ISO sequence orthology

Genes annotated directly (1):
- Kcnma1 (potassium calcium-activated channel subfamily M alpha 1): acts upstream of or within, ISO

Further genes annotated to more specific terms (8):
- Dab2 (DAB adaptor protein 2)
- Bmp5 (bone morphogenetic protein 5)
- Rest (RE1-silencing transcription factor)
- Bmp2 (bone morphogenetic protein 2)
- Wnt4 (Wnt family member 4)
- Dkk3 (dickkopf WNT signaling pathway inhibitor 3)
- Bmp6 (bone morphogenetic protein 6)
- Clcn2 (chloride voltage-gated channel 2)

GO term: regulation of aldosterone metabolic process
Any process that modulates the frequency, rate or extent of the chemical reactions and pathways involving aldosterone.
Identifier: GO:0032344
Synonyms: regulation of aldosterone metabolism
Parent terms: is a regulation of ketone metabolic process; is a regulation of steroid metabolic process; is a regulation of hormone metabolic process; is a regulation of small molecule metabolic process
Regulates: regulates aldosterone metabolic process
Child terms with annotated genes: regulation of aldosterone biosynthetic process (8)
